Organism: Homo sapiens
Source: Harmonizome dataset HuGE Navigator Gene-Phenotype Associations
Set type: phenotype
Association: gene-phenotype associations by automated GWAS curation
Measurement: genetic association by text-mining

Genes (401):
AANAT, ABCB1, ABCB4, ACE, ADH1B, ADH1C, ADIPOQ, ADORA2A, ADRA1A, ADRA2A, ADRA2B, ADRA2C, ADRB1, ADRB3, AGRP, AGT, AGTR1, AGTR2, AJAP1, AKAP13, AKR1C4, AKT1, AKT2, ALDH2, ALOX12,
ALS2CL, ANK3, ANKK1, APBB2, APC, APOB, APOC1, APOE, APOL5, APP, AQP4, AR, ARID5A, ARID5B, ATP2B2, AUTS2, AVP, AVPR1A, AVPR1B, B3GALT5, BAG3, BDNF, BHLHE41, BMAL1, BMAL2,
BMP7, BSN, CACNA1A, CACNA1C, CAT, CCDC88A, CCKAR, CCL2, CDH12, CDH2, CFTR, CH25H, CHI3L1, CHRM1, CHRM2, CHRM3, CHRNA3, CHRNA5, CHRNA7, CHRNB2, CHST1, CHST2, CLN3, CLOCK, CLSTN2,
CLU, CNR1, CNR2, CNTNAP2, COMT, CPLX1, CPLX2, CR1, CREB1, CREBBP, CREM, CRH, CRHBP, CRHR1, CRHR2, CRP, CRY2, CSNK1D, CSNK1E, CSNK2A1, CST3, CYP17A1, CYP19A1, CYP1A2, CYP2C19,
CYP2C9, CYP2D6, CYP3A4, CYP3A43, CYP3A5, CYP3A7, CYP46A1, DAOA, DAPK1, DBH, DBP, DCC, DCDC2, DDC, DHFR, DIO1, DISC1, DLGAP3, DNMT3B, DRD1, DRD2, DRD3, DRD4, DRD5, DTNBP1,
DYRK1A, EGF, EGR3, EHMT1, EHMT2, EIF2AK4, EPHA6, ERBB4, ESR1, ESR2, FAAH, FAS, FASN, FGF2, FGFR1, FKBP5, FOLH1, FOXP2, FPGS, GAB2, GABBR1, GABRA2, GABRA6, GABRB1, GABRG2,
GAD1, GAD2, GALR1, GAP43, GCLC, GCLM, GFRA2, GGH, GHRL, GNAS, GNB3, GPM6A, GPRIN2, GPX1, GRIA1, GRIA2, GRIA4, GRIK2, GRIK3, GRIK4, GRIN2A, GRIN2B, GRM3, GRM7, GSK3B,
GSTA1, GSTM1, GSTP1, GSTT1, GYS2, HFE, HNMT, HOMER1, HRH1, HRH2, HRH3, HRH4, HS3ST2, HSD3B2, HSPA1A, HSPA1B, HSPA1L, HTR1A, HTR1B, HTR1D, HTR2A, HTR2C, HTR3A, HTR3B, HTR3C,
HTR3D, HTR3E, HTR5A, HTR6, HTR7, HTT, IDO1, IDO2, IFNAR1, IL10, IL11, IL1A, IL1B, IL1RN, IL2, IL4, IL6, IRS1, KCND2, KCNH5, KCNJ6, KCNK2, KCNN3, KMO, KPNA1,
KYAT3, LMOD1, LMOD3, LOC100507053, LRP1, LRRK2, LRRTM1, MAOA, MAOB, MAP2K1, MAPK1, MAPT, MC2R, MC3R, MICB, MIR137, MIR137HG, MMP3, MTHFR, MTIF2, MTR, MTRR, NEDD9, NEFM, NELL1,
NET1, NFIL3, NGF, NOS1, NOS1AP, NOS2, NOS3, NPAS2, NPAS3, NPY, NQO1, NR1D1, NR3C1, NR3C2, NRCAM, NRG1, NRXN1, NRXN3, NTF3, NTRK2, NUDT9P1, OLR1, OPN4, OPRD1, OPRK1,
OPRM1, OR7D4, ORM1, OXT, OXTR, P2RX7, PAICS, PDE11A, PDE1A, PDE7B, PDE9A, PDLIM5, PER1, PER2, PER3, PGR, PICALM, PIK3CA, PIK3CB, PIP4K2A, PIP5K1B, PLA2G4A, PLEKHA6, PLXNA2, POMC,
PPARG, PPP1R1B, PPP2R2C, PRDM2, PRNP, PRODH, PSEN1, PTGFRN, PTPRG, RBFOX1, RFC1, RGS16, RGS2, RGS4, RGS5, RGS8, ROBO1, RORA, RORB, RPS6KA1, RPS6KA2, RTKN2, RTN4R, SAT1, SCGB1A1,
SCN9A, SELE, SERPINA6, SGCE, SHANK1, SHANK2, SHANK3, SIGMAR1, SIRT1, SIRT2, SLC10A1, SLC12A2, SLC17A7, SLC18A2, SLC19A1, SLC1A1, SLC24A5, SLC2A9, SLC46A1, SLC6A11, SLC6A12, SLC6A13, SLC6A2, SLC6A3, SLC6A4,
SLC6A5, SLC7A4, SNAP25, SOD2, SORCS1, SORL1, SRD5A1, ST6GAL2, STMN1, SULT4A1, SV2C, SYN2, SYP, TAAR6, TAP2, TBX1, TCF4, TCN1, TF, TFAM, TGFB1, TH, TIMELESS, TNF, TNFRSF1A,
TNFRSF1B, TNK1, TNR, TOMM40, TPH1, TPH2, TSNAX, UBE3C, UBQLN1, UCN, UCN2, UCN3, UNC5C, USP46, UST, VAMP2, VLDLR, VSNL1, VTRNA3-1P, WWC1, XBP1, XKR4, ZBTB20, ZNF202, ZNF480,
ZNF804A

Gene set: Psychiatric Status Rating Scales
